Organism: Mus musculus
Source: Enrichr library Allen Brain Atlas
Set type: genes expressed above or below the brain average in a brain structure
Resource: http://www.brain-map.org/

Up-regulated or higher (301):
Yars1 Fbxw10 Adamts14 Ppl Mrpl19 Cdx4 Cacybp Tspan12 Mgarp Tmem208 Rbak Ovgp1 Anxa4 Slc1a4 Xk Rassf6 Upf2 Scamp1 Disp1 Mvk Gem Pgm3 Scrib Cast Parn
Pafah1b3 Emx2 Slc23a3 Pgd Yars2 Esyt1 Kcnj1 Taf5 Mrps18c Stx17 Tmem121 Ppp2r2a Prkar2a Cep164 Tns1 Clcn5 Slc35a3 Insl6 Bcl2l13 Gal C16ORF58 Sycp2 Crygs Kat5 Reg3a
Mettl15 Krt16 Kcnj12 Clec12b Adamtsl4 Ppcs Rpa2 Fancm Nsmaf Ddx47 Dnpep Hepacam2 Sec23a Kcna3 P2rx5 Rhbdd3 Dtx3l Osgin2 Parva Sync Atg2a E4f1 Ppef1 Eef1e1 Tff3
Vegfd Cd83 Plekhn1 Fndc8 Surf2 Cct8 Ninj1 Dis3l Gfus Vamp4 Ramac Tonsl Glb1 Agpat3 Cbfb Senp5 Rraga Casp14 Lrrc27 S100a9 Crebl2 Armcx6 Kdm5d Npas1 Ube2v2
Slc10a4 Tnks Ccdc51 Lgr4 Kcnj14 Fabp1 Phox2a Anxa2 Angpt4 Rac3 Eral1 Atp8b1 Hcrtr1 Stk31 Rel Lrrc69 Lyzl4 Pif1 Idh1 Mrm3 Spp1 Rida Plcxd3 Cd151 Sncg
Thrsp Gpx3 C9orf72 Timm10 Mkrn2 TPD52L3 S100a10 Kctd21 S100b Igsf5 Lsm5 Gsdme Hddc2 Skap2 Gcsh Svopl Pdcl3 Ell3 Batf Idi1 Nhlrc1 Sc5d Eef1akmt2 Dguok Tcta
Traf7 Spaca3 Calcb Tmem165 Dbh Asb14 Exosc4 Antxr1 Tcirg1 Psmd5 Mkrn3 Csgalnact2 Apoa2 Arhgap15 Chpf Kif12 Eya2 Nucb1 Slc35f2 Kif3a Cda C18ORF8 Tmem86b Hjurp Itpr3
Iah1 Ranbp1 Spsb2 Snrpd3 Mnx1 ZNF449 Pgm1 Coro2a Jak3 Stat2 Nsdhl Shisal2b Upp2 ZNF420 Vat1 Usp8 Spr Ap1g2 Nipbl Ampd2 Ebpl Calcr Fkbp11 Znhit1 Tmem41b
Eif3k Phip Abraxas2 Hao1 Iars2 Ubr1 Dock11 Larp4 Gpt2 Fyttd1 Cdr2 Cfap70 Fbxl18 Peli3 Crip3 Lyg2 Hars1 Retsat Gimap1-gimap5 Crppa Ttc23l Nif3l1 Itm2a Scgb3a1 Cept1
Layn Rassf4 Tmem207 Snrpb2 Mcam Sco1 Slc18a3 Rinl Slc4a9 Slc25a39 Zcrb1 Nit2 P2rx6 Sall1 Aktip Ap3s2 C4ORF19 Zfp654 Hmx1 Orai1 Dcun1d1 Mif Slc6a2 Tmem192 Atp5pf
Agrn Lrsam1 Dach2 Bbx Klf1 Npnt Mrpl18 Lipt2 Tmem62 Maoa Trim7 Igsf10 Gsdmd Trim24 Gsto1 Glrx3 Gbp2 Plau Uts2 Hexd Phb1 Ublcp1 Gga3 Crygn Ttf2
Trim72 Ttc9c Tab3 Stk32a Bcl2 Rpp14 Dmp1 Cdv3 Ghr Kcna7 Glra2 Rab33b Dipk1a Or4b1 Dtd1 Tubgcp3 Glra4 Sgpp2 Anks1 Rp1 Usp39 Eif1ax C16ORF86 Nbas Tmem61
Pde12

Down-regulated or lower (300):
A1cf, Abcb7, Adam20, Adam29, Adra2b, Agpat2, Aif1, Ajap1, AKR1C4, Alg3, Alpi, Ap4m1, Aqp2, Aqr, Arid5a, Arl13a, Arl4a, Arx, Asb2, Bnc1, Asxl3, Atoh8, Bahcc1, Baz1a, Bmp2,
Boll, Bsx, Btg2, C10ORF54, C21ORF62, C3ar1, C4ORF47, C6ORF15, Calb1, Camk2a, Ccdc15, Ccl25, Ccnd2, Ccng1, Ccr8, Cd109, Cd300c, Cd300e, Cd37, Cdc25c, Cdk5r1, Cecr2, Chrna10, Cldn14, Cldn19,
Cnfn, Cnih3, Cnn2, Coq8b, Cpa3, Cradd, Cry1, Cst11, Cstf3, Cth, Cybb, Cyp17a1, Cyp26a1, CYP3A7, Cysltr2, Dagla, DEFB116, Dennd10, Dhtkd1, Hrh2, Dpy19l3, Dsc3, Dusp6, Dytn, E2f5,
Efcab6, Egfl6, Egfr, Egln3, Egr3, En2, Ephx3, Epor, Ercc8, Ets2, Fam110d, Fcgbp, Fermt1, Fezf1, Fkbp10, Fmo5, Foxa1, Foxg1, Foxj2, Foxl1, Fras1, Frem1, Frmd6, Fsd2, Fzd3,
Gabra4, Gabrd, Gata2, Gbp7, Gdf6, Gldc, Gng10, Gpr146, Gpr15, Gpr20, Gpr33, Grb7, Grtp1, Gsc2, H2ac15, Hes1, Hes5, Hivep2, Hk3, Hmgb4, Hoxa3, Hoxa7, Hoxc12, Hrh4, Hscb,
Hspa1l, Il13ra1, Il16, Il17re, Il34, Iqgap2, Irf5, Islr, Islr2, Itga1, Itga8, Iyd, Izumo1r, Jund, Kcnf1, Kcng3, Kcnip2, Kcnj2, Kcnk7, Kctd16, KIAA2022, Klf4, Klhl3, Kmo, Knl1,
Krt15, Krtcap3, L3mbtl3, Lama4, Lep, Lhx2, Lif, Llgl2, Lrr1, Lrtm1, Man1c1, Map7d3, Marchf4, Marveld1, Mef2c, Mei1, Mfge8, Mfrp, Mfsd2b, Mki67, Mmp21, Mpzl1, Myl12b, Myod1, Nalcn,
Nat8b-ps, Nek11, Npy1r, Nsmce4a, Nxph2, Oip5, Opn4, Or10a2, Or10p1, OR1I1, Or51d1, OR7C1, Osmr, Otud6a, P2ry6, Pate2, Pbx1, Pcdhga10, Pcdhga11, Pcdhga12, Pcdhga7, Pcdhgb6, Pcdhgc3, Pcdhgc5, Pcsk4,
Pdx1, Pheta2, Pigw, Pkdrej, Pkn2, Plk5, Plxnc1, Pof1b, Polq, Pou4f2, Pou4f3, Ppm1d, Prelid2, Prg2, Prr15l, Ptgs2, Ptpn7, Ramp1, Rangrf, Rasl11a, Rbm44, Reg3g, Retn, Rhbg, Rin2,
Cck, Rnase12, Rnase13, Rorb, Rpl27, Rs1, Rtn4rl1, Rtp2, SAA2-SAA4, Samd5, Sec63, Sh3yl1, Slc10a1, Slc12a1, Slc12a4, Slc13a1, Slc17a4, Slc24a1, Slc26a3, Slc6a13, Slc6a16, Slc6a18, Slc6a6, Slmap, Smagp,
Smpd3, Smtn, Snx33, Sox14, Spam1, Spata25, Spns3, Srpk3, St14, Susd5, Sypl2, Syt10, Syt16, Taf12, Tbc1d21, Tceal7, Tdo2, Teddm1a, Terb1, Ticam1, Timp1, Tm9sf1, Tmem114, Tmem245, Tnrc18,
Tom1l1, Traip, Trat1, Txndc2, Tyrp1, Ube2w, Ucma, UGT2B7, Unc5c, Unc5d, Unc93a, Unk, Vax1, Wbp2nl, Wipf1, Wt1, Zbtb37, Zc3h6, Zfp473, Zfp865, ZNF267, ZNF613, ZNF616, ZNF7, Zp2

Gene list: intermediate stratum of r2BL
